# negative regulation of IRE1-mediated unfolded protein response

Organism: Xenopus tropicalis
Source: Gene Ontology annotations
Aspect: biological process
Evidence codes: IBA biological aspect of ancestor

Any process that stops, prevents or reduces the frequency, rate or extent of the IRE1-mediated unfolded protein response.

Genes annotated directly (1):
- paip2b (poly(A) binding protein interacting protein 2B): involved in, IBA

Identifier: GO:1903895
Synonyms: down regulation of endoplasmic reticulum unfolded protein response; IRE1 signaling; down regulation of IRE1 branch of UPR; down regulation of IRE1-mediated unfolded protein response; down regulation of UPR signaling by IRE1 stress sensor; down-regulation of endoplasmic reticulum unfolded protein response; IRE1 signaling; down-regulation of IRE1 branch of UPR
Parent terms: is a negative regulation of endoplasmic reticulum unfolded protein response; is a regulation of IRE1-mediated unfolded protein response
Regulates: negatively regulates IRE1-mediated unfolded protein response
